SHOX (SHOX homeobox)
Homo sapiens, ChEA3 tissue library, colon

Content: genes co-expressed with the factor in samples of this tissue

Co-expressed genes (300):
ZNF268, SYT14, RNF168, RP11-484L7.1, RP5-994D16.11, ATAD3C, GBP1P1, GDPGP1, CACNA1A, SLC25A48, RP11-24B13.2, PLD5, PCDHB1, BTBD7P1, RP1-217P22.2, PCDHGA10, RP11-217O12.1, SPATA17, LMOD3, RBM22P2, SLC2A4, CEP43, SLC24A2, RP11-38O23.4, GLB1L3,
LRRC74B, RP11-451G4.2, RP3-499B10.3, MCF2L2, FGF12, ZNF716, TMEM105, LCMT2, RP11-266I3.1, SCRG1, AP003068.18, FAM124A, LRRC69, AP006285.1, AP006285.2, CYP1A2, NEUROD1, LCTL, SCYL3, ANKRD30B, PPM1K, ASB15, RP11-597G23.1, MORN3, EML6,
CNNM2, CFAP206, TCF23, SLC1A6, GRIK2, HEPACAM, CCL16, ZNF826P, ZNF835, PHACTR3, RP11-583F2.1, OR4A49P, PKD1L2, SLITRK5, PRLHR, UNC45B, TOGARAM2, ZKSCAN3, BCDIN3D, PPP5D1P, CNDP1, CFAP107, KIN, PINLYP, RP11-358L22.2,
PCDHA4, ZNF333, FADS3, TMEM266, TCAF2, ZYG11A, RILPL1, MOG, ZFP42, TBC1D7, YWHAQP5, ZNF99, ADGRD2, CD300LD, NANOG, RPSAP48, TRPM8, ORC6, ASZ1, CFAP251, MIXL1, TMEM78, ATP1A4, CLLU1, ZNF26,
ZNF493, MYO15A, KCNH5, SPATA4, CACNG8, FBXO15, LGI1, PGBD4, CDK4P1, CCDC144A, ZNF626, ZNF546, XKR5, ANKRD7, CASP14, SRD5A1, LINC02898, KCNA7, ZNF429, C2CD3, TCTN1, CHRNB4, ZNF667, CRB1, CFAP221,
PLA2G4D, RSKR, SSTR2, RP5-1000K24.2, SLC36A3, CNR2, GABRG3, TEX35, GRM6, GPR137C, ZNF419, CHST12, MTCO3P21, GPR26, SFXN2, KAT7, CTCFL, LPIN1, SNTG1, KIF6, C2orf81, NABP1, RFTN1P1, ZNF713, SPATA31C1,
USP8, ETFBKMT, SAG, SLC7A14, PLEKHD1, WTIP, RCN2, VWA5B1, CTD-2062F14.2, BSND, TMEM213, MGAT4C, CRPPA, PCDH15, CYP4F8, SLC19A4P, AC008132.13, MRPL42, WDR93, CSMD2, ZC3H11D, KIR3DX1, ST8SIA5, L2HGDH, TFAP4,
KLRD1, SEC14L6, SPTLC3, PNLIPRP1, CFAP69, LIN52, PXMP4, CLN5, NEK5, ZNF225, ERVW-1, RP11-58E21.1, NXNL2, ZNF675, CFAP299, ZNF780A, GOLGA8IP, HNRNPA1P54, ZNF445, PRR27, IQCF3, FBXO48, SRARP, ZNF891, CYB5R5,
CDH7, SPATA6L, GNRHR2, NPFFR1, MOBP, RP11-99A14.1, OPRM1, C12orf60, ADAMTS16, ANKRD20A8P, PRDM14, PDE11A, RP11-402K9.1, MTO1, GYG2P1, LRTM3, RP11-809N15.3, GTF2IP7, RP5-859M6.1, IL5RA, AOX3P, GRM1, DNMT3A, MAS1, CA5B,
CCDC122, TTC7B, TERB2, RP11-354K4.1, TNFRSF9, PDZD7, EFCAB6, ZNF774, RPS4XP5, CTD-2206N4.4, FAM228B, RP11-444E17.6, FOXI3, FGF13, RP11-386I23.1, TMPRSS11B, STK31, LRRD1, ADAM32, SFT2D3, PSPN, DRC8, KLHL33, CACNB4, CCDC170,
LCLAT1, RP1-34L19.1, ZNF527, NIFKP4, CIBAR1P2, CYP17A1, FAM9C, CRYBB2P1, RP11-111M22.2, NR6A1, KARS1P3, CIMIP5, DAND5, RP11-484L7.2, SLC36A2, PRND, RP11-74M13.4, ACBD7, PXYLP1, RP11-179A10.2, AL365202.1, SLFN12L, ACOXL, CCDC169, NOS2P3,
GSTT4, PNPLA1, OLA1P3, OR7D2, ZNF397, C2orf92, SFTPB, SCD5, SV2C, AP002962.1, WDR17, HTN1, PLEKHA5, ZSCAN30, GLIPR1L2, ZNF382, NKAP, TMC2, SPATA31A7, OR4N2, TGM5, CCDC30, TRAPPC3L, AP1M1, RP11-624J6.2
